Organism: Pseudomonas aeruginosa PAO1
Source: Gene Ontology annotations
Aspect: molecular function
Evidence codes: IEA electronic annotation

Genes annotated directly (1):
- PA3797 (hypothetical protein): enables, IEA

GO term: omega-amidase activity
Catalysis of the reaction: a monoamide of a dicarboxylic acid + H2O = a dicarboxylate + NH4+. Substrates include 2-oxosuccinamate and 2-oxoglutaramate, which get converted to oxaloacetate and 2-oxoglutarate, respectively.
Identifier: GO:0050152
Synonyms: w-amidase activity
Parent terms: is a hydrolase activity, acting on carbon-nitrogen (but not peptide) bonds, in linear amides
Child terms with annotated genes: 2-oxoglutaramate amidase activity (1)
